Gene set: GOBP_ESTABLISHMENT_OF_PROTEIN_LOCALIZATION_TO_MEMBRANE
Species: Homo sapiens
Database: MSigDB 2026.2.Hs, GO biological process
Description: establishment of protein localization to membrane
Exact source: GO:0090150

Members (258):
ACSL3, ADORA1, AFDN, AKAP5, AKT2, ALDH7A1, AMN, ANK3, ANKRD13C, ANXA13, AQP11, ARFRP1, ARHGAP44, ARL6, ATAD1, ATG3, ATP13A1, ATP1B1, ATP2C1, ATP6AP1, BAG6, BBS1, BBS2, BCS1L, BHLHE40-AS1,
BID, BLZF1, BRAF, C2CD5, CACNG2, CAMLG, CCDC47, CD24, CEMIP, CHM, CHML, CHMP4A, CHMP4B, CHP1, CIB1, CLN3, CNST, COX18, CPLX1, CSK, DMTN, EGFR, EMC1, EMC10, EMC2,
EMC3, EMC4, EMC6, EMC7, EMC8, EMC9, ENSG00000283175, ERBB2, EXOC4, FRMPD1, FYN, GDI1, GET1, GET3, GET4, GGA1, GGA2, GGA3, GJD2-DT, GOLGA4, GOLGA7, GOLGA7B, GOLPH3, GOLPH3L, GORASP1,
GORASP2, GRIN3B, GRIP1, GRIP2, GRIPAP1, HPCA, HRAS, HSPA5, ICMT, INPP5K, ITGAM, ITGB1BP1, ITGB2, KCNB1, KCNE1, KIF13A, KRT18, LRRC7, LYPLA1, LYPLAL1, MACF1, MAIP1, MAL, MICALL1, MIEF1,
MIEF2, MMGT1, MOAP1, MTCH1, MTCH2, MTCL1, MTX1, MTX2, MTX3, MYO1C, NACA, NACA2, NACA4P, NACAD, NCF1, NCLN, NECTIN3, NOMO1, NOMO2, NOMO3, NPC1, NSF, NSG1, OPTN, OXA1L,
PAK1, PARD3, PDZK1, PEX16, PEX19, PEX26, PEX3, PEX5, PHAF1, PIKFYVE, PKDCC, PREPL, PRKCI, PRNP, RAB10, RAB11A, RAB11B, RAB11FIP3, RAB26, RAB31, RAB34, RAB3GAP1, RAB3GAP2, RAB3IP, RAB5IF,
RAB7A, RAB8A, RAB8B, RABGEF1, RABGGTB, RACK1, RAPSN, RDX, REEP1, RFTN1, RILPL1, RILPL2, RN7SL1, RN7SL2, RN7SL3, RSC1A1, RTP1, RTP2, RTP3, RTP4, RTP5, SACM1L, SAMM50, SCRIB, SDCBP,
SEC61A1, SEC61A2, SEC61B, SEC61G, SEC62, SEC63, SGTA, SGTB, SIL1, SNAP23, SNAP25-AS1, SORL1, SPTBN1, SRP14, SRP19, SRP54, SRP68, SRP72, SRP9, SRPRA, SRPRB, SSR1, SSR2, SSR3, SSR4,
STOM, STX3, SYNE3, SYS1, SYT1, TAOK2, TCAF1, TCAF2, TIMM22, TMCO1, TMEM126A, TMEM147, TOMM20, TOMM22, TOMM40, TOMM5, TOMM6, TOMM7, TOMM70, TRAM1, TRAM1L1, TRAM2, TRARG1, TTC9-DT, UBL4A,
USP17L2, VAMP2, VAMP4, VAMP5, VAMP7, VPS35, VPS37A, VPS37B, VPS37C, VPS37D, WDR83OS, WNK1, YIF1B, ZDHHC1, ZDHHC11, ZDHHC11B, ZDHHC12, ZDHHC14, ZDHHC15, ZDHHC18, ZDHHC19, ZDHHC2, ZDHHC20, ZDHHC21, ZDHHC22,
ZDHHC23, ZDHHC24, ZDHHC3, ZDHHC4, ZDHHC6, ZDHHC7, ZDHHC9, ZFAND2B
